GO term: solute:sodium symporter activity
Species: Macaca mulatta
Database: Gene Ontology annotations
Description: Enables the transfer of a solute or solutes from one side of a membrane to the other according to the reaction: solute(out) + Na+(out) = solute(in) + Na+(in).
Identifier: GO:0015370
Parent terms: is a sodium ion transmembrane transporter activity; is a solute:monoatomic cation symporter activity
Child terms with annotated genes: amino acid:sodium symporter activity (21); choline:sodium symporter activity (1); neurotransmitter:sodium symporter activity (1); organic acid:sodium symporter activity (33); D-glucose:sodium symporter activity (3); nucleoside:sodium symporter activity (3); sodium:phosphate symporter activity (7); sodium:bicarbonate symporter activity (6); sodium-dependent multivitamin transmembrane transporter activity (1); potassium:sodium symporter activity (3); galactose:sodium symporter activity (1); monoatomic anion:sodium symporter activity (16); sodium:sulfate symporter activity (1); purine-specific nucleoside:sodium symporter activity (1); lysophospholipid:sodium symporter activity (2); mannose:sodium symporter activity (1); fructose:sodium symporter activity (1)
Aspect: molecular function
Evidence codes: IEA electronic annotation

Genes annotated directly: enables, IEA (22):
SLC13A1, SLC13A2, SLC13A3, SLC13A4, SLC13A5, SLC5A9, SLC6A1, SLC6A11, SLC6A12, SLC6A13, SLC6A14, SLC6A15, SLC6A16, SLC6A17, SLC6A18, SLC6A19, SLC6A20, SLC6A3, SLC6A4, SLC6A5, SLC6A7, SLC6A9

Further genes annotated to more specific terms (50):
- MFSD2A (MFSD2 lysolipid transporter A, lysophospholipid)
- SLC10A1 (solute carrier family 10 member 1)
- SLC10A2 (solute carrier family 10 member 2)
- SLC10A4 (solute carrier family 10 member 4)
- SLC10A5 (solute carrier family 10 member 5)
- SLC10A6 (solute carrier family 10 member 6)
- SLC12A1 (solute carrier family 12 member 1)
- SLC12A2 (solute carrier family 12 member 2)
- SLC12A3 (solute carrier family 12 member 3)
- SLC17A7 (solute carrier family 17 member 7)
- SLC17A8 (solute carrier family 17 member 8)
- SLC18A1 (solute carrier family 18 member A1)
- SLC18A2 (solute carrier family 18 member A2)
- SLC1A1 (solute carrier family 1 member 1)
- SLC1A2 (solute carrier family 1 member 2)
- SLC1A3 (solute carrier family 1 member 3)
- SLC1A6 (solute carrier family 1 member 6)
- SLC1A7 (solute carrier family 1 member 7)
- SLC20A1 (solute carrier family 20 member 1)
- SLC20A2 (solute carrier family 20 member 2)
- SLC23A1 (solute carrier family 23 member 1)
- SLC23A2 (solute carrier family 23 member 2)
- SLC28A1 (solute carrier family 28 member 1)
- SLC28A2 (solute carrier family 28 member 2)
- SLC28A3 (solute carrier family 28 member 3)
- SLC34A1 (solute carrier family 34 member 1)
- SLC34A2 (solute carrier family 34 member 2)
- SLC34A3 (solute carrier family 34 member 3)
- SLC38A2 (solute carrier family 38 member 2)
- SLC38A4 (solute carrier family 38 member 4)
- SLC38A7 (solute carrier family 38 member 7)
- SLC4A10 (solute carrier family 4 member 10)
- SLC4A4 (solute carrier family 4 member 4)
- SLC4A5 (solute carrier family 4 member 5)
- SLC4A7 (solute carrier family 4 member 7)
- SLC4A8 (solute carrier family 4 member 8)
- SLC4A9 (solute carrier family 4 member 9)
- SLC5A1 (solute carrier family 5 member 1)
- SLC5A10 (solute carrier family 5 member 10)
- SLC5A12 (solute carrier family 5 member 12)
- SLC5A2 (solute carrier family 5 member 2)
- SLC5A3 (solute carrier family 5 member 3)
- SLC5A5 (solute carrier family 5 member 5)
- SLC5A6 (solute carrier family 5 member 6)
- SLC5A7 (solute carrier family 5 member 7)
- SLC5A8 (solute carrier family 5 member 8)
- SLC6A2 (solute carrier family 6 member 2)
- SLC6A6 (solute carrier family 6 member 6)
- SLC6A8 (solute carrier family 6 member 8)
- SPNS1 (SPNS lysolipid transporter 1, lysophospholipid)
